Signaling events mediated by VEGFR1 and VEGFR2
Homo sapiens, Harmonizome dataset PID Pathways

Link: http://public.ndexbio.org/#/network/d6f6ae1f-6195-11e5-8ac5-06603eb7f303
Set type: pathway
Association: protein-pathway associations from curated pathways
Measurement: association by literature curation

Genes (65):
- AKAP1 (A-kinase anchoring protein 1)
- AKT1 (AKT serine/threonine kinase 1)
- ARF1 (ARF GTPase 1)
- BRAF (B-Raf proto-oncogene, serine/threonine kinase)
- CAMKK2 (calcium/calmodulin dependent protein kinase kinase 2)
- CAV1 (caveolin 1)
- CBL (Cbl proto-oncogene)
- CDC42 (cell division cycle 42)
- CDH5 (cadherin 5)
- CTNNA1 (catenin alpha 1)
- CTNNB1 (catenin beta 1)
- DNM2 (dynamin 2)
- FBXW11 (F-box and WD repeat domain containing 11)
- FES (FES proto-oncogene, tyrosine kinase)
- FLT1 (fms related receptor tyrosine kinase 1)
- FYN (FYN proto-oncogene, Src family tyrosine kinase)
- GAB1 (GRB2 associated binding protein 1)
- GRB10 (growth factor receptor bound protein 10)
- GRB2 (growth factor receptor bound protein 2)
- HGS (hepatocyte growth factor-regulated tyrosine kinase substrate)
- HSP90AA1 (heat shock protein 90 alpha family class A member 1)
- HSP90AB1 (heat shock protein 90 alpha family class B member 1)
- IQGAP1 (IQ motif containing GTPase activating protein 1)
- ITGAV (integrin subunit alpha V)
- ITGB3 (integrin subunit beta 3)
- KDR (kinase insert domain receptor)
- MAP2K1 (mitogen-activated protein kinase kinase 1)
- MAP2K2 (mitogen-activated protein kinase kinase 2)
- MAP2K3 (mitogen-activated protein kinase kinase 3)
- MAP2K6 (mitogen-activated protein kinase kinase 6)
- MAPK1 (mitogen-activated protein kinase 1)
- MAPK11 (mitogen-activated protein kinase 11)
- MAPK14 (mitogen-activated protein kinase 14)
- MAPK3 (mitogen-activated protein kinase 3)
- MAPKAPK2 (MAPK activated protein kinase 2)
- MYOF (myoferlin)
- NCK1 (NCK adaptor protein 1)
- NCK2 (NCK adaptor protein 2)
- NEDD4 (NEDD4 E3 ubiquitin protein ligase)
- NOS3 (nitric oxide synthase 3)
- PAK2 (p21 (RAC1) activated kinase 2)
- PDPK1 (3-phosphoinositide dependent protein kinase 1)
- PIK3CA (phosphatidylinositol-4,5-bisphosphate 3-kinase catalytic subunit alpha)
- PIK3R1 (phosphoinositide-3-kinase regulatory subunit 1)
- PLCG1 (phospholipase C gamma 1)
- PRKAA1 (protein kinase AMP-activated catalytic subunit alpha 1)
- PRKAA2 (protein kinase AMP-activated catalytic subunit alpha 2)
- PRKAB1 (protein kinase AMP-activated non-catalytic subunit beta 1)
- PRKACA (protein kinase cAMP-activated catalytic subunit alpha)
- PRKAG1 (protein kinase AMP-activated non-catalytic subunit gamma 1)
- PRKCA (protein kinase C alpha)
- PRKCD (protein kinase C delta)
- PTK2B (protein tyrosine kinase 2 beta)
- PTPN11 (protein tyrosine phosphatase non-receptor type 11)
- PTPN6 (protein tyrosine phosphatase non-receptor type 6)
- PTPRJ (protein tyrosine phosphatase receptor type J)
- PXN (paxillin)
- RAF1 (Raf-1 proto-oncogene, serine/threonine kinase)
- RHOA (ras homolog family member A)
- ROCK1 (Rho associated coiled-coil containing protein kinase 1)
- SH2D2A (SH2 domain containing 2A)
- SHB (SH2 domain containing adaptor protein B)
- SRC (SRC proto-oncogene, non-receptor tyrosine kinase)
- VCL (vinculin)
- VTN (vitronectin)
